Organism: Homo sapiens
Source: Enrichr library Rare Diseases AutoRIF ARCHS4 Predictions
Set type: genes associated with a disease
Resource: https://amp.pharm.mssm.edu/geneshot/

Genes (200):
ABCA7, ABTB1, ACSL1, ADA2, ADAM8, ADCY7, ADGRE2, ADGRE5, AKNA, ALOX5, AMPD3, AOAH, AP5B1, APBB1IP, APOBR, AQP9, ARAP1, ARHGAP27, ARHGAP30, ARHGAP4, ARHGAP45, ARHGEF1, ARRB2, BCL3, C1QC,
C3AR1, C5AR1, CCR1, CCR5, CD14, CD163, CD4, CD53, CD68, CEBPB, CFP, CORO1A, CORO7, CSF1R, CSF2RB, CSK, CTDSP1, CTSS, CTSZ, CXCL16, CYBA, CYBB, CYTH1, CYTH4, DHX58,
DOK3, DPEP2, EFHD2, EHBP1L1, EHD1, ELF4, ELL, EMILIN2, FCER1G, FCGR3A, FCGRT, FERMT3, FGR, FMNL1, GAA, GBP2, GMIP, GNAI2, GPR84, GPSM3, GRAMD1A, GRK2, GRN, HCK, HCLS1,
HELZ2, HK3, HLA-A, HLA-B, HLA-DRB1, HLA-E, ICAM1, IFI30, IFNGR2, IL10RA, IL17RA, IL6R, IRF1, IRF5, IRF9, ITGAM, ITGAX, KCNQ1, LAPTM5, LCP1, LCP2, LGALS9, LILRA6, LILRB1, LILRB2,
LILRB3, LILRB4, LITAF, LRCH4, LRRC25, LSP1, LYN, MAN2B1, MGAT1, MPEG1, MX2, MYD88, MYO1F, MYO1G, MYO9B, NADK, NCF1, NCF1B, NCF1C, NCF2, NCF4, NCKAP1L, NFAM1, NFKB2, NINJ1,
NLRC5, NPL, OGFR, OSCAR, PARP10, PARVG, PIK3AP1, PIK3R5, PILRA, PLAUR, PLCB2, PLEKHO1, PLEKHO2, PPM1M, PPP1R18, PRKCD, PSAP, PTAFR, PTPN6, RASSF5, RELB, RHBDF2, RHOG, RIN3, RNF19B,
RPS6KA1, RXRA, SBNO2, SECTM1, SELPLG, SH3BP1, SHKBP1, SIGLEC1, SIGLEC14, SIGLEC9, SIPA1, SIRPA, SLC11A1, SLC15A3, SLC43A2, SMAP2, SPI1, SQOR, STAT6, STK40, STX11, STXBP2, SUN2, TAP1, TBXAS1,
TCIRG1, TFEB, TGFB1, THEMIS2, TICAM1, TLR2, TLR8, TMEM127, TNFAIP2, TNFRSF14, TNFRSF1B, TNFSF13, TNIP1, TOM1, TRIM25, TYK2, TYMP, TYROBP, UNC93B1, VASP, VAV1, VSIR, WAS, WIPF1, ZC3H12A

Set: Melkersson-Rosenthal syndrome
